# 5'-3' DNA helicase activity

Organism: Sus scrofa
Source: Gene Ontology annotations
Aspect: molecular function
Evidence codes: IBA biological aspect of ancestor; IEA electronic annotation

Unwinding a DNA helix in the 5' to 3' direction, driven by ATP hydrolysis.

Genes annotated directly (3):
- HELB (DNA helicase B): enables, IBA; IEA
- IGHMBP2 (immunoglobulin mu DNA binding protein 2): enables, IEA; IBA
- PIF1 (PIF1 5'-to-3' DNA helicase): enables, IEA; IBA

Genes annotated directly: enables, IEA (8):
- BRIP1 (BRCA1 interacting helicase 1)
- DDX11 (DEAD/H-box helicase 11)
- DNA2 (DNA replication helicase/nuclease 2)
- ERCC2 (ERCC excision repair 2, TFIIH core complex helicase subunit)
- SETX (senataxin)
- TWNK (twinkle mtDNA helicase)
- UPF1 (UPF1 RNA helicase and ATPase)
- ZGRF1 (zinc finger GRF-type containing 1)

Identifier: GO:0043139
Synonyms: 5' to 3' DNA helicase activity; ATP-dependent 5' to 3' DNA helicase activity; ATP-dependent 5'-3' DNA helicase activity
Parent terms: is a DNA helicase activity
